Effector memory T cell, Blood
Homo sapiens, CellMarker 2.0

Cell Ontology: CL:0000813
Papers: Single-cell transcriptomics identifies an effectorness gradient shaping the response of CD524 + T cells to cytokines. Nature communications 2020 (PMID 32286271) | Single-cell RNA sequencing reveals the heterogeneity of liver-resident immune cells in human. Cell discovery 2020 (PMID 32351704) | Blood Lymphocyte Subsets for Early Identification of Non-Remission to TNF Inhibitors in Rheumatoid Arthritis. Frontiers in immunology 2020 (PMID 32973793) | Specific immune status in Parkinson's disease at different ages of onset. NPJ Parkinson's disease 2022 (PMID 35013369) | High Interferon Signature Leads to Increased STAT1/3/5 Phosphorylation in PBMCs From SLE Patients by Single Cell Mass Cytometry. Frontiers in immunology 2022 (PMID 35185925) | Baseline Inflammatory Status Reveals Dichotomic Immune Mechanisms Involved In Primary-Progressive Multiple Sclerosis Pathology. Frontiers in immunology 2022 (PMID 35386690)
Tissue: Blood
Condition: normal

Marker genes (14):
- CD4 (CD4 molecule): experiment (PMID 35013369)
- TNFRSF4 (TNF receptor superfamily member 4): experiment (PMID 32351704)
- GZMK (granzyme K): experiment (PMID 32286271)
- IFNγ: experiment (PMID 35185925)
- IL7R (interleukin 7 receptor): experiment (PMID 32286271, 32351704)
- AQP3 (aquaporin 3 (Gill blood group)): experiment (PMID 32351704)
- KLRB1 (killer cell lectin like receptor B1): experiment (PMID 32286271)
- TIMP1 (TIMP metallopeptidase inhibitor 1): experiment (PMID 32351704)
- CD8A (CD8 subunit alpha): reported as CD8; experiment (PMID 35185925)
- CD3: experiment (PMID 35013369, 35185925)
- CD45RO: experiment (PMID 32973793, 35013369, 35386690)
- TNFSF13B (TNF superfamily member 13b): experiment (PMID 32286271)
- LTB (lymphotoxin beta): experiment (PMID 32351704)
- CD52 (CD52 molecule): experiment (PMID 32351704)
